cloaca development (GO:0035844)
Homo sapiens, miEAA, GO Annotations indirect mature

microRNAs (23):
hsa-miR-1283, hsa-miR-148b-3p, hsa-miR-150-5p, hsa-miR-18a-5p, hsa-miR-18b-5p, hsa-miR-218-5p, hsa-miR-3159, hsa-miR-331-5p, hsa-miR-3618, hsa-miR-4438, hsa-miR-4517, hsa-miR-455-5p, hsa-miR-4678, hsa-miR-4720-3p, hsa-miR-4735-3p, hsa-miR-4761-5p, hsa-miR-4804-3p, hsa-miR-619-5p, hsa-miR-636, hsa-miR-6504-3p, hsa-miR-6778-3p, hsa-miR-6814-5p, hsa-miR-7151-3p
